Organism: Xenopus tropicalis
Source: Gene Ontology annotations
Aspect: cellular component
Evidence codes: IBA biological aspect of ancestor; IEA electronic annotation; ISS sequence or structural similarity

Genes annotated directly (3):
- ltn1 (listerin E3 ubiquitin protein ligase 1): part of, IEA; ISS; IBA
- nemf (nuclear export mediator factor): part of, IBA
- tcf25 (tcf25 ribosome quality control complex subunit): part of, IBA

GO term: RQC complex
A multiprotein complex that forms a stable complex with large ribosomal subunits (60S in eukaryotes and 50S in prokaryotes) containing stalled polypeptides and triggers their degradation (ribosomal quality control). In budding yeast, this complex includes Cdc48p, Rkr1p, Tae2p, Rqc1p, Npl4p and Ufd1p proteins.
Identifier: GO:1990112
Synonyms: ribosome quality control complex; ribosome-bound quality control complex
Parent terms: is a protein-containing complex
